# nucleotide binding

Organism: Caenorhabditis elegans
Source: Gene Ontology annotations
Aspect: molecular function
Further genes annotated only to more specific terms: 857
Evidence codes: IEA electronic annotation

Binding to a nucleotide, any compound consisting of a nucleoside that is esterified with (ortho)phosphate or an oligophosphate at any hydroxyl group on the ribose or deoxyribose.

Genes annotated directly: enables, IEA (312):
tat-5, magu-1, pgp-9, ears-2, Y54G11A.3, tat-3, skih-2, cst-2, T06C10.3, T23H2.3, Y38H6C.20, kars-1, Y69F12A.1, ttbk-3, W03A5.1, pars-2, mrp-8, F39F10.3, pold-1, kin-21, Y43C5B.2, xpd-1, R06A10.4, W01B6.5, F53C3.1,
C25A8.5, F23C8.7, chd-1, zoo-1, R09D1.12, F38B6.4, unc-82, ZK666.8, B0511.6, mca-1, adss-1, haf-2, klp-7, Y111B2A.1, sca-1, M03C11.1, kin-26, abce-1, Y94H6A.5, pole-1, fars-2, rev-3, sel-15, C16A11.10, R11E3.1,
Y38E10A.8, mca-2, ZK596.2, mccc-1, nekl-1, air-1, H05L14.1, abt-2, sacy-1, bmk-1, pmp-3, W09C3.1, H12I13.1, mut-14, pgp-8, F33D11.10, wht-2, C27D8.1, wht-8, pmp-1, pkg-2, crn-3, mpk-2, lars-1, klp-17,
M106.7, let-355, ppk-3, C05C12.1, F38E1.3, R04A9.7, txt-2, rars-2, T19D12.5, dars-2, C24H12.4, kin-33, rars-1, iars-2, C35E7.10, chd-7, xpb-1, mars-1, abcf-3, haf-4, W04B5.5, mrp-6, tat-4, mrp-1, csb-1,
gck-2, pgp-5, haf-3, tat-1, K08H2.5, kin-34, C44C10.7, abch-1, T07F12.4, F28C10.3, guk-1, nimk-1, sek-3, fars-3, pkn-1, F59A6.4, W06F12.3, Y53F4B.1, rmh-2, haf-8, Y69E1A.3, B0207.7, prx-10, snn-1, ZC487.1,
wrn-1, mrp-3, Y116A8C.38, pqn-15, pgp-11, twnk-1, Y43D4A.6, abcf-2, C14A4.13, C25H3.1, eat-6, catp-5, hasp-1, drh-1, F36H12.9, wht-5, wars-1, Y55F3BR.1, lars-2, catp-8, abt-5, abcf-1, T28F3.5, zen-4, haf-1,
F26E4.5, sars-2, klp-6, gars-1, C55C3.4, nars-2, C18H7.4, C44H4.6, wht-7, sek-6, ZK524.4, pgp-6, pgp-13, vbh-1, mel-46, drh-3, Y54E2A.4, Y73B6A.1, F22F1.2, D2045.5, rpb-4, magu-3, catp-2, ythc-2, H20J04.4,
C34F11.5, catp-4, R13H9.6, kin-14, iars-1, ttbk-8.1, F55F8.2, pgp-4, Y39G8C.2, catp-7, T22D1.3, cdc-7, ZK622.1, tars-1, ppk-1, tat-2, pgp-10, rad-54.B, C56G2.5, F59F5.3, old-2, ttbk-8.2, wht-4, F59E12.15, mars-2,
C25F9.2, cars-1, pgp-2, pod-2, ddx-17, aars-2, T05A7.6, T21G5.1, cft-1, R151.1, W04G5.10, Y47G6A.5, mek-5, klp-15, abt-1, dog-1, pmr-1, M176.9, rcq-5, F11E6.8, F59A3.8, ZC581.2, catp-6, ddx-10, mrp-4,
F39F10.2, K09B11.5, T15B12.2, Y38H8A.4, Y116A8C.24, pola-1, klp-11, pars-1, rad-51, F22B3.8, nars-1, C27D6.11, aars-1, tat-6, eif-4A3, pmp-4, R05H5.4, F09C12.2, wht-6, magi-1, prk-1, ttbk-7, mrp-2, C08F8.6, kin-35,
cdk-14, pgp-12, ddx-23, btf-1, pgp-7, ZC581.7, magu-2, yars-1, catp-1, Y52D5A.2, pmp-2, kin-5, mca-3, B0218.5, ddx-46, F54E12.2, C55B7.10, hasp-2, fars-1, haf-7, haf-9, sars-1, dars-1, mrpl-39, abtm-1,
haf-6, cat-6, Y105C5A.24, klp-18, pmp-5, abt-4, F57B9.8, W02B12.12, vars-1, klp-13, C46F11.4, him-6, qars-1, VY10G11R.1, T25B9.5, ddx-52, C09D4.3, ppk-2, rad-54.L, klp-4, chkr-2, T05C3.2, D2024.1, glp-4, ZK354.6,
trk-1, ddx-19, catp-3, tag-344, mlck-1, F57B9.3, yars-2, ears-1, smgl-2, rad-54.L2, ddx-27, magu-4

Identifier: GO:0000166
Parent terms: is a nucleoside phosphate binding; is a heterocyclic compound binding
Child terms with annotated genes: purine nucleotide binding (1081); cyclic nucleotide binding (7); ribonucleotide binding (1034); flavin adenine dinucleotide binding (76)
